Relations of Homo sapiens PIK3C3 in curated interaction databases, through Pathway Commons

PIK3C3 interacts with AMBRA1 (BioGRID) [PMID 20921139]; ATG101 (BioGRID) [PMID 30081750]; ATG13 (BioGRID) [PMID 27046250]; ATG14 (IntAct/DIP/BioGRID) [PMID 18843052, 19050071, 19270696, 20562859, 22493499, 23262492 and 25 more]; ATG16L1 (BioGRID) [PMID 37689310]; BCL2 (DIP) [PMID 19050071]; BECN1 (IntAct/DIP/BioGRID) [PMID 16179260, 16390869, 18628207, 18843052, 19050071, 19270693 and 57 more]; BECN2 (IntAct) [PMID 23954414]; CALM1 (HPRD) [PMID 12925680]; CALM2 (HPRD) [PMID 12925680]; CALM3 (HPRD) [PMID 12925680]; CAPZB (BioGRID) [PMID 35271311]; CASP8 (BioGRID) [PMID 28846113]; CD5 (DIP) [PMID 9079809]; CLPTM1L (IntAct/BioGRID) [PMID 20562859]; CLTB (BioGRID) [PMID 34079125]; COPB2 (DIP) [PMID 24056303]; CSNK2A1 (BioGRID) [PMID 35271311]; CSNK2A2 (BioGRID) [PMID 35271311]; CUL7 (BioGRID) [PMID 31343991]; CYLD (BioGRID) [PMID 32453962]; DACT1 (BioGRID) [PMID 24980960]; DBN1 (BioGRID) [PMID 23569248]; DDX19B (BioGRID) [PMID 29395067]; DIRAS3 (BioGRID) [PMID 24879154].
PIK3C3 interacts with EPM2A (BioGRID) [PMID 31758957]; EXOC2 (BioGRID) [PMID 21241894]; EXOC8 (BioGRID) [PMID 21241894]; FBXL20 (BioGRID) [PMID 25593308]; GJA1 (BioGRID) [PMID 24705551]; GYPA (BioGRID) [PMID 33961781]; H1-0 (IntAct/BioGRID) [PMID 30021884]; HNF4A (BIND) [PMID 14988562]; HNRNPL (BioGRID) [PMID 28611215]; HSP90AA1 (BioGRID) [PMID 23569248]; HSPA1A (BioGRID) [PMID 23569248]; HSPA1B (BioGRID) [PMID 23569248]; HSPA5 (BioGRID) [PMID 23569248]; HSPA7 (BioGRID) [PMID 23569248]; HSPA9 (IntAct) [PMID 24785657]; JADE2 (IntAct/BioGRID) [PMID 26186194, 28514442, 33961781]; JOSD1 (BioGRID) [PMID 32453962]; JOSD2 (BioGRID) [PMID 32453962]; KEAP1 (BioGRID) [PMID 30126895]; KIF1B (BioGRID) [PMID 23569248]; KRIT1 (BioGRID) [PMID 12925680]; LAMP2 (BioGRID) [PMID 34079125]; LAMTOR1 (BioGRID) [PMID 34079125]; LGALS7 (IntAct/BioGRID) [PMID 28514442, 33961781]; LGALS7B (IntAct/BioGRID) [PMID 28514442, 33961781].
PIK3C3 interacts with MAP1LC3C (IntAct/BioGRID) [PMID 20562859]; MEX3B (BioGRID) [PMID 29395067]; MTOR (BioGRID) [PMID 25533187]; MYH1 (BioGRID) [PMID 23569248]; MYH9 (BioGRID) [PMID 23569248]; NBAS (DIP) [PMID 24056303]; NHLRC1 (BioGRID) [PMID 31758957]; NLRX1 (BioGRID) [PMID 30488027]; NRBF2 (IntAct/BioGRID) [PMID 20562859, 24785657, 24849286, 25086043, 26186194, 28059666 and 2 more]; NTRK1 (BioGRID) [PMID 25921289]; OCIAD1 (BioGRID) [PMID 33961781]; OPTN (BioGRID) [PMID 33545068]; OTUD7B (BioGRID) [PMID 32453962]; PDPK1 (BioGRID) [PMID 32876514]; PGK1 (BioGRID) [PMID 28238651]; PGRMC1 (BioGRID) [PMID 31067491]; PIK3CG (DIP) [PMID 19050071]; PIK3R4 (IntAct/DIP/BioGRID/HPRD) [PMID 8999962, 19050071, 20562859, 24166503, 24785657, 24849286 and 7 more]; PITPNA (HPRD) [PMID 8999962]; PLEKHA4 (BioGRID) [PMID 31091453]; PRKN (BioGRID) [PMID 24879156, 35509820]; PRMT5 (BioGRID) [PMID 23569248]; PSMD4 (BioGRID) [PMID 33637724]; RAB39A (IntAct) [PMID 24349490]; RAB4A (BioGRID) [PMID 34079125].
PIK3C3 interacts with RAB5A (BioGRID) [PMID 15016378, 15328530, 34079125]; RAB9A (BioGRID) [PMID 34079125]; RACK1 (BioGRID) [PMID 24166503, 26549445]; RHOA (BioGRID) [PMID 31871319]; RINT1 (DIP) [PMID 24056303]; RNF2 (BioGRID) [PMID 24980959]; RUBCN (IntAct/BioGRID) [PMID 19270696, 20562859, 21062745, 24980960, 25533187, 30686098 and 2 more]; RUBCNL (IntAct/BioGRID) [PMID 28514442, 33961781]; SH3GLB1 (IntAct/DIP) [PMID 24056303]; SKAP1 (IntAct/BioGRID) [PMID 26186194, 28514442, 33961781]; SLAMF1 (IntAct/BioGRID) [PMID 22493499]; SPSB4 (BioGRID) [PMID 33961781]; STYK1 (BioGRID) [PMID 31696776]; TGOLN2 (IntAct/BioGRID) [PMID 29568061]; TP53 (BioGRID) [PMID 32807901]; TP63 (DIP) [PMID 19050071]; TRIM13 (BioGRID) [PMID 31375263]; TRIM28 (BioGRID) [PMID 23569248, 36348010]; TRIM67 (BioGRID) [PMID 36215168]; TSC1 (BioGRID) [PMID 36348010]; UBE3C (BioGRID) [PMID 33637724]; USP11 (IntAct/BioGRID) [PMID 20562859, 34600886]; USP18 (BioGRID) [PMID 25906440]; USP19 (BioGRID) [PMID 32453962]; USP28 (BioGRID) [PMID 32453962].
PIK3C3 interacts with UVRAG (IntAct/DIP/BioGRID) [PMID 18843052, 19050071, 20562859, 22493499, 24056303, 24785657 and 10 more]; VMP1 (IntAct) [PMID 23316280]; VPS33A (BioGRID) [PMID 29778605]; YWHAG (IntAct/BioGRID/HPRD) [PMID 15324660, 17353931, 28514442, 33961781, 36931259]; YWHAH (IntAct/BioGRID) [PMID 28514442, 33961781]; YWHAQ (BioGRID) [PMID 7479742]; YWHAZ (BioGRID) [PMID 36042481]; ZFPL1 (BioGRID) [PMID 34079125]; ZRANB1 (BioGRID) [PMID 33637724, 33853758, 35944360]; ZW10 (DIP) [PMID 24056303].
PIK3C3 is affected by manganese(2+) (IntAct) [PMID 7628435, 14681455, 16467569].
PIK3C3 is in a complex with ATG13 (CORUM) [PMID 27046250]; ATG14 (IntAct/CORUM) [PMID 14681455, 16467569, 27046250]; BCL2 (CORUM) [PMID 16799551]; BECN1 (IntAct/CORUM) [PMID 14681455, 16467569, 16799551]; PIK3R4 (IntAct/CORUM) [PMID 7628435, 14681455, 16467569, 16799551]; ULK1 (CORUM) [PMID 27046250]; UVRAG (IntAct/CORUM) [PMID 14681455, 16467569, 16799551].